alanyl aminopeptidase activity
Arabidopsis thaliana, Gene Ontology annotations

Catalysis of the release of an N-terminal amino acid, preferentially alanine, from a wide range of peptides, amides and arylamides.

Identifier: GO:0016285
Synonyms: cytosol alanyl aminopeptidase activity
Parent terms: is a aminopeptidase activity
Aspect: molecular function
Evidence codes: IEA electronic annotation

Genes annotated directly (2):
- APM1 (aminopeptidase M1): enables, IEA
- AT1G63770 (Peptidase M1 family protein): enables, IEA
